Organism: Homo sapiens
Source: GTRD 20.06 (part 5 of 5)
Method: at least one ChIP-seq meta-cluster of the factor in the promoter, -1000 to +100 bp from the transcription start site

Bound genes, continued:
NOP14, COLGALT2, ENSG00000261071, ENSG00000235910, ENSG00000235189, GRAMD2B, FLYWCH2, PLAG1, GPRC5D, SYT14, LINC01264, ZKSCAN2, ENSG00000267121, AF124730.1, ENSG00000257718, LINC01275, SLC6A1, IFT122, IPO13, SLC26A7, ENSG00000257355, CDC42EP2, ADAT3, ENSG00000230216, CUEDC2,
LINC00877, ZNF143-AS1, GSTM4, SF1, SCIN, AC129492.2, CCDC102A, RN7SL473P, TAB1, AC090826.2, MCMBP, ENSG00000280303, ATP6V0E2, RPL17-C18orf32, MAEL, KHDRBS1, RCC2-AS1, UNC119B, GGACT, EMC4, VTN, NRG1, FAM135A, ZPR1, AP005482.2,
UPF1, NIPAL1, PDLIM5, PLA2G4C-AS1, RALBP1, MGST2, ABCF1, AHNAK, NFASC, INTS10, PLSCR1, STOML1, CDKN2C, RNU6-1013P, GSDMC, ZNF497, SEC11C, ARPC5, ENSG00000238166, SYNRG, LINC03070, CHURC1, LINC02352, ST6GALNAC6-1, ROR1,
LINC02292, PEX26, TMEM50A, ENSG00000256902, PLK3, HCAR2, AC111170.2, ENSG00000251445, COPS6, ZNF440, VPS11, ZNF561-AS1, TMED9, FNDC1, MAIP1, MIR99AHG, SYCE2, ING2, WT1-AS, POU4F1, COA8, UCHL3, NLRP14, TRAPPC4, ASPM,
ADAP2, ACSL6, SERP1, AASDH, GORASP1, UBE2V2, MDN1, NRBF2, CDKL1, ARHGEF16, CNOT2, IGF2BP2-AS1, CKAP2L, COTL1, PDHX, RPGRIP1L, LYPLAL1-DT, LOXL3, AC090409.1, RRAGC-DT, ECE1, CFL1, AAR2, SLC39A8, ZNF793,
H1-3, PXDN, CXXC4, CREG2, CCND1, ACACA, ENSG00000264300, LNC-LBCS, KPNB1-DT, ELMOD2, VEPH1, COIL, SLC29A3, NIPAL3, MOK, ENSG00000229421, KIF5C, CAV2-DT, LRATD2, ZNF852, NLRP10, LINC02288, ANXA3, ATP2C1, PRPSAP1,
GOLGB1, ZNF460, RDH11, AC013451.2, ECPAS, ENSG00000255234, ZBTB40, SLC7A2, TPRA1, EAPP, UNKL-AS1, PLEKHA6, TMED2, TEX30, MIA3, ENSG00000214908, KANK2, ACTR3, AC125603.1, ATAD1, JKAMP, SMCR8, ENSG00000105889, MAP2, ENSG00000217862,
SPATA17, UBE2G1, MLF1, MBL1P, CMTM3, DNAJB5, ARMC8, CSF1, LOC105370024, ATG10, DNAAF19, LCE1B, UNC119, ABCC3, MTCL3, ENSG00000277981, NRXN3, UBE2E3, BCAS4, SLC13A3, RBL1, NOP2, CENPN, ENSG00000233529, PLEKHH1,
SCEL, PNPT1, CMTM7, SLC38A7, FAN1, B3GNT2, TRIP12, MED11, SLC25A26, CCDC62, TCOF1, DOT1L, LIN28B-AS1, ST3GAL3, SEC61G, LYSET, AASS, NREP-AS1, LINC02410, PSMB4, PALD1, FETUB, TJP2, LDAH, UBE2F-SCLY,
LYRM2, ENSG00000271849, LOC101929460, AC007349.2, AC027277.2, FMO1, LINC01671, FGFBP1, GAS2L1P2, CATSPERG, CNTFR-AS1, RNU6-709P, RNY3, ACER1, PARP8, ENSG00000235944, LINC01635, HOPX, AC011815.2, ARFGAP2, CNEP1R1, RNU6-1110P, ADA2, NDUFV2, SHD,
GRAMD1A, BLTP2, LOC124900237, TESC, TAF9, LPIN2, DUS1L, MED13L, ENSG00000235595, BCL7B, COL18A1-AS2, ENSG00000204529, BBS7-DT, KTN1, ABCA17P, GUSB, ADGRB2, CYP2S1, GNAS, MTERF3, FMO5, CLUH, SUFU, DTWD1, TMEM14A,
LOC124901528, CASP9, ATXN3, AC073896.3, S100A14, LINC01251, EEF1AKMT1, ACAD8, TMEM41B, TRAF7, ADCY6, KCNV1, MRPL21, POLR2B, HYCC1, LY75, CHRM3, B3GALT9, KLHL2, PDE2A, ENSG00000228144, PSD2, ENSG00000256861, AL022323.2, PHKG2,
CRHR1, LINC01270, NFE2L1, MED17, FBXL15, AC012409.4, ZNF331, ZNF772, ENSG00000229228, MACO1, ENSG00000254554, CBX3, SPX, TOMM20L, AL355472.2, PIEZO1, GOLM1, ZNF891, MIR1207, ENSG00000278330, RAD23B, ENSG00000279840, ESRP1, ENSG00000275634, SUGT1P4-STRA6LP,
GPR37, RAD54B, EPB41L1, ZNF8-ERVK3-1, CDK15, SCN1B, CDH24, RNU6-1, POLR2E, DNAJB5-DT, AC254633.1, NAA20, NKAIN2, ASRGL1, TFR2, ENSG00000224467, ENSG00000283577, AHCYL2, IDI2, HOTAIRM1, ENSG00000232273, LRRC40, MACROD1, SMG9, FPGT-TNNI3K,
TENM3, CNST, ERCC6L2, MBNL3, BBS10, ENSG00000274256, COQ10B, QPCT, CYSTM1, ENSG00000272645, ENSG00000225742, ZSCAN20, IL17RD, DDX20, FPR2, ADGRL2, RASSF1-AS1, VPS28, SMARCD3, SYNE3, TMX2-CTNND1, PSMG4, LINC03050, LINC02751, RNU6-1243P,
RAD51-AS1, AC092068.1, ALK, UBQLN1, ELL2, RNU6-466P, JADE2, ENSG00000277583, MIR606, HCFC2, PLEKHA8, ENSG00000228043, ATF3, TAF8, PGBD4, PABPC4, ALS2, MED14, CHL1, LRIG2-DT, MYO5A, TLR6, CCT5, PDS5B, TMEM126B,
APLP2, COX14, MPHOSPH9, DAND5, IAH1, SLTM, TCEAL4, RAB3D, AL020994.3, ARMC9, CALCOCO1, KEAP1, FAH, EVI2B, FZD9, APLP1, ENSG00000280362, CASP4, EEF2K, MATN2, RN7SL144P, EEPD1, DNAJC30, AL121759.1, LRRK1,
AC133550.3, SHCBP1L, INTS12, ENSG00000277524, RN7SL525P, PDGFC, KLRG1, ATP11A, ATN1, KLC1, ANKRD19P, ZNF398, CRYAB, ENSG00000249679, ZNF559-ZNF177, AHDC1, TWSG1, ENSG00000236200, ENSG00000223503, FAM120B, CST6, HRAS, SPIRE1, UEVLD, BICD2,
SACK1G, RP9P, ZDHHC5, ENSG00000257830, CCSER2, KDM3B, DDX39B-AS1, LRRC43, DNAAF4-CCPG1, HYOU1, DUT, OSMR, AC007731.3, AP001267.2, AL121583.1, MFN1, DENND11, ENSG00000203804, MIR3122, FOXD3-AS1, ENSG00000176124, MPC2, RSAD2, GPR199P, FAAP24,
ENSG00000254779, SYNE3-AS1, SMARCC2, AL158151.4, C9orf40, CPEB2-DT, C8orf76, FLVCR2, AC118344.1, PTGES3L-AARSD1, AL357127.1, ACAA2, SBDS, PRDM16-DT, PPP4R3B, RNF167, LRRC49, LOC105379311, FERRY3, ZNF704, ZNF195, NES, MIR4767, DCT, FBRSL1,
ENSG00000196605, ZNF655, AC018521.4, LOC124902101, TRAPPC14, RER1, AC011595.1, BZW2, FN1, JAKMIP2, RNASEH2B, DAP3, METTL3, AL020997.2, ENSG00000283352, CYP4B1, PTRH1, CIMAP1C, CD27-AS1, TENM4-AS1, ENSG00000168852, MTG2, AL663074.1, MZT2B, POC1B-GALNT4,
CLSPN, OLMALINC, THNSL2, CEP70, EXOG, CRIM1, LRRC37B, CCDC71, ANKS3, PHF3, ELK3, SNHG5, SHLD2, GDI1, PDE11A, ATP6V0D1, IFI6, DR1, AC011481.1, RTN4R, SLC35H1, ULK4, RNU6-380P, CLCC1, AL603840.1,
ZZZ3, FGD3, FIBIN, CREBL2, C19orf12, ALKBH3-AS1, SEMA6C, ENSG00000205794, AL162726.1, KANTR, TTC39C, MIR4733, FAM229B, RPL7A, IKZF3, DMRT2, JAM3, UBE2K, HOXA11-AS, MRPS35, LOC100506235, GFOD1, SSBP1, IRF6, SLC25A39,
PSME2P3, SPATS2, AC027031.2, MIR4284, LOC105372146, ALMS1, FAM168A, BCAN-AS2, CNPY3, UBE2C, ENSG00000283270, APBA2, RNA5SP252, H2BC7, GTF3C1, GTPBP2, PLA2G2C, SAMD14, C11orf24, AC005736.2, LINC01607, DTX4, LEO1, RPL18AP4, AC005520.5,
PLIN5, ICMT-DT, MBOAT7, SYNPO, AP000785.1, RUFY1, ENSG00000186448, MYH9-DT, SAMD12, AMD1, LY6G5C, TBC1D8B, ENSG00000280365, TM6SF1, IL6, RNF31, VTRNA1-2, LINC01567, AL035420.3, FBXO7, IQCK, MED1, SLC25A51, IFT56, RNA5SP86,
ATP2A1, GET4, SCN4B, MT-ND1, SLAIN2, ZNF503-AS1, ENSG00000280060, ATP5MF-PTCD1, TSPAN3, ADAMTSL4, EHD3, MICAL2, C1orf174, ZNF594, C10orf143, FAM111B, ENSG00000203441, TFB2M, C12orf43, SLC25A32, ENSG00000220154, KIF2A, CDKN2B, DMAC2L, VPS29,
SMAP2, ENSG00000197182, VWA5B2, AC012313.7, ENSG00000248121, ENSG00000251604, LOC101929566, EML2, ENSG00000280028, ENSG00000246263, TOPBP1, AC021491.3, KCTD10, RN7SKP92, ZFP3, TFAM, OCEL1, LINC00852, TIA1, GBP2, TRIB1, AL118558.3, CIART, RPL7AP48, ENSG00000272677,
SKIC2, ENSG00000223396, BMPER, DNASE1L3, RBM27-POU4F3, SH2B1, AC020658.2, CBX8, PNPLA5, BLOC1S1, ZNF484, UBXN2B, ENSG00000281676, ENSG00000258674, RNU6-992P, LOC102546299, TACO1, GPR155, CHORDC1, AGRN, EIF4G2, NECTIN4, ATP2C2, EPOR, ABCB8,
DYSF, GABPB2, PGLS-DT, SETD2, AKT3, ENSG00000279114, BANK1, HDLBP, CTNNBIP1, PEDS1-UBE2V1, PLAC9, RAB3IP-DT, BRSK1, NRAS, GRSF1, ATG101, RIC8B, RPUSD2, CIB3, FHAD1, FCRL5, OLFML2A, RSPH14, ENSG00000256164, SUCO,
CGB2, NDUFAF7, SFXN5, RNA5S12, PPHLN1, AC007881.2, CFAP45, ERAL1, WDR59, SRGAP2, PPCDC, NFATC4, TSPYL2, IGF1R, ISL1-DT, TEX26-AS2, MAGOH, ENSG00000236420, ZNF233, PEAR1, PDE8A, CFLAR-AS1, S100A10, NEDD4, SLC35F2,
KRABD2, DNPEP-AS1, RN7SL482P, AL136301.1, SERPINB5, SZT2, ENSG00000226659, CYB5R1, FIZ1, CLCN2, ITGA5, AL161896.1, TMEM242, AC124944.1, SDR39U1, MAP3K12, AC008063.2, CLDN14-AS1, GAPDHP74, CEP192, MFF-DT, NSL1, TPH2, MYO18B, DAOA,
ZNF671, ENSG00000156273, ZBTB20, AC004477.3, ENSG00000246095, TTC5, CCDC183-AS1, ENSG00000226652, ENSG00000249740, TM4SF19-AS1, RBPMS, CLEC2B, SEC14L1, RBKS, SLC37A3, MAMSTR, PRELID3BP5, SPATA33, FAM110A, CSH1, SHPRH, ENSG00000249189, SHE, CERKL, U7,
GFPT2, ARL14, TZMP1, AL138899.1, ZNF26, SPEF2, MYL5, AC024267.6, ALDOA, FUBP1, ARMC10, PCGF2, TMEM37, RNF6, ZNF799, ENSG00000262879, EIF2AK3-DT, RPL12, ENSG00000251537, ENSG00000256632, RAB5IF, ULK2, DNMT1, RAMAC, TM9SF4,
MIR3139, ADGRL1, AC096920.1, CRLS1, PHLDB2, STK11IP, LOC101928618, GPR107, AL162391.1, MAST4, FAP, RNU1-5P, ALDH3B2, AC019254.1, GMPS, ENSG00000257839, MELTF-AS1, TTC7A, AL139246.5, STAT6, LINC00682, COMMD4, TLR1, DNAL1, ERCC8,
Z98752.4, GPR137, UBA2, PTPRM, ITGA1, FBXO33, SKOR1-AS1, QRICH1, GPN3, CACUL1, AJUBA, PIPOX, CORO1B, LSM10, CELF3, ENSG00000267059, LOC105370802, ACTBL2, ABCB10, HYI-AS1, ZNF575, F2RL1, TLL2, ANXA5, H2AC4,
CFL1P1, TMEM248, ENSG00000253330, ENSG00000231566, JMJD1C-AS1, GRHL3, ENSG00000252408, ENSG00000231210, VPS51, AC090115.1, RPL6, CBLN3, LAMB3, FSBP, ENSG00000254699, NICN1, HIST1H3B, KAT6A, SMAGP, CNTN1, IPO4, PLPP1, TICRR, CCNA1, AAGAB,
PAFAH1B2, LINC01547, MICAL3, ERVK3-1, GPR156, CDCA5, ACBD4, HNRNPDL, PLCXD3, TNFAIP3, USP2-AS1, ENSG00000244153, ZNF681, MIR6124, ENSG00000253702, UBXN7-AS1, AC010327.5, LOC124901405, GLRB, ENSG00000283224, MGRN1, ULBP2, MOCS3, SNRNP48, WDR12,
NOTCH1, IGSF23, HSPA9, SSC5D, FAM227A, TMEM86A, ENSG00000230630, RNF150, AC007950.2, SPACA6, IFTAP, TMEM205, KHDC1-AS1, MRAS, ST6GALNAC6, TRABD2B, RPS27A, CTSF, ZNF322, LINC02391, ATXN7L3B, RBM8A, LOC101927839, TOR1A, SNAP29,
TTC38, MRPS18A, DUSP10, PDE9A, HERC1, CAND1, ENSG00000259712, LINC01962, XPNPEP1, JSRP1, BARHL1, SCYL2, MFAP2, CCDC9B, UHRF2, ENSG00000241383, AL049597.2, ZNF680, BCL10, AC104564.3, ZNF736, ZSCAN30, ZBTB11-AS1, AP000424.2, GABARAPL1,
LAMTOR1, HDAC8, SCAMP5, SASS6, ENSG00000180071, DCAF6, ENSG00000269859, EZH2, NRM, LOC107985020, JAGN1, ESYT1, MPZL1, SCAND3, NAPEPLD, CDK11B, LOC101929657, FAM168B, ENSG00000267322, FOXL2NB, SLC60A2-DT, WDHD1, CISD3, FNDC3B, MARVELD1,
TMEM250, GBP5, G2E3, ENSG00000279412, DOCK10, STOML2, SERPINE2, MORC2, UBC, RNU6-92P, H2BC21, KATNAL2, MED26, DLG1, ENSG00000254966, TPRG1, GATA3-AS1, NUF2, LINGO1, CRADD, PLCD3, PSMD2, AL022313.3, RN7SL392P, AL022313.2,
COMMD10, ALAS1, LMBR1, LTBP3, AC099788.1, RNU6-700P, ENSG00000276087, OAS1, GSTCD, SNRPF-DT, OXTR, ENSG00000253355, ENSG00000244560, SLC8B1, FBXW8, ZP3, PCCB, ENSG00000256681, MIR4706, LINC01426, ENSG00000228340, LINC02868, MATN1, NUDT22, AC023403.1,
BBOF1, ZKSCAN7, CCDC126, RGL2, SMYD4, SERINC4, NMUR2, ADAM11, RNA5SP60, ALG1, VPS45, CHCHD7, ENTPD3-AS1, TCN1, ARID1A, ENSG00000280177, SDCBP2-AS1, ENSG00000228111, EXOSC10, OR7E94P, LOC124902923, SLC1A7, RBMS3-AS2, MKNK2, ENSG00000259349,
DHX30, LINC02831, INAFM1, ENSG00000257303, ENSG00000226200, ACD, RALY, VNN2, AFG1L, NFKB2, MAB21L3, OSBPL10, TCF4, A1BG-AS1, RBBP5, ZNF304, PAXBP1, NMRAL1, LXN, SYT7, MTHFS, CBLL1, NFKBIZ, INTS5, TERF2,
RNA5SP283, SLC51B, DUSP5, NUTM2A-AS1, NKAPL, AC011753.2, DBI, RPL10P12, GLG1, RAB6A, ADORA2A-AS1, GAS2L2, POLD4, INTS2, ADORA2A, TBC1D5, ENSG00000124224, PEX39, FAM184A, PEG10, GAS7, LINC03040, MATCAP2, ENSG00000230204, F12,
YDJC, ABHD14A, CAV2, ZNF57, RNPEPL1, RPS17P16, CSNK2A1, SLC9A7, KIAA1671, NFRKB, ENSG00000254483, ZNF555, TP73, WDR54, AL513320.1, HAUS5-DT, ZNF81, ANP32D, MPPE1, GNG7, MGP, ANKRD39, ENSG00000250536, ENSG00000270381, AC010463.3,
SCOC, ENSG00000231265, ENSG00000197099, PLA2G6, DLGAP1-AS6, LINC00620, AC016405.2, AL023881.1, C16orf95, PWWP2A, PIK3R2, ENSG00000124593, ENSG00000279747, KDM5C, NGRN, ENSG00000169084, RGS16, SNORD114-28, ENSG00000248503, ENSG00000257545, RAB4A, ZNF74, FZD1, ENSG00000268364, HIF3A,
ITPRID2, ENSG00000282381, ABHD13, TMTC3, AL360012.1, PPP6R3, AC009093.4, PTPRG, ENSG00000214826, CUTC, SKIC8, NRDE2, ENSG00000270149, NSRP1, DNAJC28, ENSG00000261423, DDX60L, LOC124900400, PPARGC1B, PARP10, EIF3E, ENSG00000158169, NHSL1, DMAP1, TANGO2,
THAP6, HMGCR, CNTNAP1, NECTIN1, RSBN1L, ENSG00000224647, NFX1, LIG3, LINC02995, SPSB4, MIF4GD-DT, STBD1, CHMP6, ZC4H2, SRP54, PMEL, RFX5-AS1, EFCAB8, SGO2, IGFLR1, ENSG00000242242, C4BPB, GPX1, ANAPC1, TSFM,
TRAPPC2, CRIPT, RBMS3, PPP1R3B, TPCN1, DNTTIP2, ENSG00000256514, PCYOX1L, OXCT1, HDGFL2, VPS37D, ENSG00000272752, ZFHX2, UGT2A2, PRRT3, WDR35, ZNF770, ENSG00000280277, ATOX1, MRPL38, AC005920.3, AC006483.2, INTS7, BUD13-DT, ENSG00000267188,
KCTD19, KAZALD1, NELFCD, FBXL8, RAB39B, RNF40, H2AC7, CAMP, IKBKG, OLR1, ENDOG, POU2F1, LOC105372988, EAF2, SLC25A3, AL353597.1, AL160290.1, ENSG00000225506, ENSG00000264174, AL135818.1, CEP83-DT, LRRC59, DDB1, SNX21, CEP89,
TMPRSS11F, COMMD8, TSPAN1, DNAAF8, LINC00454, ENSG00000258476, TFCP2L1, AL049780.2, GPN2, ENSG00000257800, DMAC2, AC062015.1, ENSG00000263682, ENDOD1, HEXB, ENSG00000231747, FRMD6, PACSIN3, PRR7, PALLD, RAPGEF3, LIX1, VPS16, LINC00051, PSMB6,
PDIA5, HSD17B6, WIPI1, DBX1, ENSG00000228350, PINK1, LOC105369167, EGR4, MEF2A, SMAD5, AC126696.1, NTRK3, BSND, TRGV3, ENSG00000233118, MTMR9, AL137856.1, RNU2-72P, FAM25G, RRM2B, CUL3, TRIM36, P4HA3, CNOT10, ZNF682,
ENSG00000260778, ADAM32, ATXN7L1, U73169.1, ANKRD24, AL139412.1, ATPAF2, CNIH2, LINC01600, INPP5B, C5orf24, RGS5, SNN, MIR548F3, ENSG00000283525, ZNF260, RAB4B, ENSG00000267174, ENSG00000253455, RPL7AP64, SHF, ENSG00000237550, NADSYN1, MIR3199-2, SMTN,
SNAP25-AS1, ENSG00000257129, AL035427.1, OMA1, RCC1, ERRFI1, DFFA, TC2N, RAD1, NXPE3, HNRNPUL1, SASH1, JADE1, TSPO, RASGEF1B, APBB3, RXYLT1, GLRX2, STXBP4, ENSG00000276185, HSPBP1, MRPS15, WDR7, PRR13, SIX2,
SWSAP1, RPS2P57, HNRNPA3, SPINK6, ZNF572, RPL13, AC114730.1, NAV1, ZNF362, BMP1, AC097532.2, TMEM151A, CDT1, LRBA, IGF2BP2, STRC, LINC-PINT, PMM1, TNFRSF10A, IL31RA, SPR, DPY19L3, ADGRV1, MTHFSD, DDX1,
ZBTB48, AP3M2, RHBDL1, DNAJC3, AC073657.1, DHRS9, ENSG00000267228, ENSG00000223478, SELENOM, ATP1A1, ENSG00000253477, RAET1E, IQCE, AC023300.1, MALAT1, SEZ6, ENSG00000224311, NECTIN2, PITX1-AS1, AP000757.2, BRF2, PDXP, LINC02987, TNRC18, ACSL4,
AC005342.1, PHB1, ENSG00000275559, POLDIP3, DLX5, ZNF683, ARK2N, ENSG00000262660, HNMT, RNU6-339P, EGFLAM-AS5, ENSG00000230212, LYAR, USP3, TRA2A, AK6, EVA1C, ZNF286B, SNAI2, ZKSCAN5, CD109, CFAP99, HSPA1A, CMPK1, CNIH4,
GSDMD, IL17RA, SPAG1, TMEM230, ABCC12, GLTC1, PLCL2, ENSG00000254271, MIR1249, LOC100996660, ARHGAP42-AS1, MISP3, PLXNA3, ZBTB49, COQ6, NPY, AMIGO3, ACOT11, ENSG00000260285, BSCL2, AC006305.1, SLC66A1LP, HSPA13, LGALS7B, CCP110,
FBXO46, ENSG00000106540, ENSG00000267314, GABRA2, ENSG00000205424, NUP107, GNAO1, CHRNA2, PELI3, SLC25A43, PTGFR, DNM2, ENSG00000259562, LOC124902108, COL6A1, RAF1, ARSI, PNN, TRAF3IP2-AS1, UBE3B, LASP1, RERG, INTS6, BRD8, TMEM132A,
ABITRAM, LINC00327, ENSG00000267278, SYCP1, CLU, NUP98, MAN2C1, ADAMTS9, SLC9D1, CDADC1, SARM1, AL356488.2, MIR4519, TIMMDC1, PTGFRN, LINC01629, TADA2B, MRPL55, PURPL, BMS1P4, MAFF, HDAC1, RN7SKP190, LIMS1, VPS4B,
KCTD21-AS1, PSEN1, ATMINP1, FLNA, ARRB2, AMDHD2, AC006299.1, SULT4A1, NUDT13, RYR1, IP6K2, CELSR3, GGNBP2, GRIK4, RAB32, CNIH1, SUPT6H, CRYM, MIR499A, EIF4E3, USPL1, AF107885.2, TUFM, PRIM2, COQ7-DT,
KRTAP3-1, ZC3H12A, ZNF649, PXK, TMEM160, FH, AC079942.1, SYCP2L, ENSG00000215464, CTSO, AC090844.2, PEX14, PCSK7, CNKSR1, PSAP, LINC00926, TASOR, REC8, CDK4, SUN3, CTTN, MT-CO3, ENSG00000230157, AC108488.2, GPR137C,
ENSG00000231398, EEF1A1P23, CARNMT1, LRRC17, HNRNPK, CP, ZNF566, TAP2, AC110285.5, LINC02944, H2BC15, SMU1, KLHL17, BTG1, ZNF629, CASP8, ENSG00000230832, ZNF169, SLC12A6, ENSG00000278954, BRD3OS, ENSG00000233124, MT-TS1, B4GALT4, RNU2-63P,
SEMA5A, RSU1, DYRK1B, SNRK, SPPL2A, ENSG00000216519, TNS1, ISY1-RAB43, AP000721.2, ANO6, SLC7A4, TCHP, LINC02965, ENSG00000227702, RSPH4A, ENSG00000236153, LNPEP, PXT1, GBA1LP, LRRC20, C5orf47, PIGO-AS1, ENSG00000280734, ENSG00000213210, MARCHF9,
AC243960.1, POLDIP2, SLC35B3, ENSG00000279794, MIR567, VEZF1, SNAPC2, PPM1H, EPS15-AS1, ENSG00000283321, AC110058.1, KRT10-AS1, STIM2, C3orf86P, AC025287.2, HIF1AN, AC093503.1, MIR1255A, OBSL1, FAM89A, ENSG00000233081, ASPG, DNAJC24, ENSG00000271853, ENSG00000282682,
CCDC43, PNKP, INCA1, TLCD2, DENR, MRPL24, TIMM50, LYRM9, NIF3L1, AL592494.2, RANGAP1, TLCD4-RWDD3, LINC03036, CTDSP1, TMEM198B, AC084082.1, LOC101928965, TMEM150B, SPTY2D1, PRELID3B, FANCM, LINC01960, GRK5, BACH2, PCNX4-DT,
EEFSEC, BAG3, BET1, DRD2, NUDT17, FAM111A-DT, ATG4D, PSMD14-DT, TIGD2, TYW1B, AC073314.1, NAA35, RPL35A, MTFR2, DTNBP1, PDE7B, PRECSIT, PGLYRP1, MED30, LOC107984807, PDE6A, NKIRAS1, GNAI1, TARDBP, SMIM29,
LOC730098, SAP30-DT, KMT2C, SNAP23, PYCR2, RDUR, TMPRSS13, SNX7, NATD1, TP53INP2, MYO1G, PAAF1, SMG7, SNORD118, ZNF41, TAF12, SERINC1, ADPGK-AS1, AL133343.1, PFAS, PRKRA, KRT18P35, PABPN1, CREB5, TGFB1,
TBC1D1, FBXO34-AS1, SIAH2, ASB2, SLC35A3, LIMS2, CTSA, RNU4-71P, YPEL3, MTMR7, DBF4B, CEACAM16-AS1, FNBP1, CIC, CSNK1G2, ENTR1, OVGP1, CEP68, FANCB, AKR7A3, C3orf18, AL596244.1, EXOC7, AL450468.1, PRMT1,
KLK5, DSEL-AS1, ANO3, BCAT1, FAXDC2, DLX4, CRB3, GOLPH3L, KYAT1, AL049775.3, LYPD5, GCKR, AL158211.3, SAXO2, MBTD1, AC099541.1, H1-2, ADARB1, TTC24, LCA5L, TUBG2, AC135050.5, MIR3688-2, ENSG00000267001, ENSG00000279752,
AC008738.1, EHBP1L1, CCDC136, GIHCG, STARD13, ENSG00000278050, PAPOLG, B4GALT5, INPP4B, ZMYND10, C11orf98, FAXC, ADAM22, C1orf50, ENSG00000199218, TMIGD3, PPA2, FZD4, NCSTN, HINT2, ZNF417, MIER3, ENSG00000185168, AL139384.2, PC,
ZNF580, COX6B2, COL9A2, LINC00885, NECAB2, ZNF264, GPC1, ARHGEF37, ENSG00000236274, CYP4F3, RPS4Y1P1, DARS2, ZNF271P, PLAU, ENSG00000236347, ENSG00000239523, GPR15LG, MPRIP, ZFYVE27, ATOH8, ENSG00000232354, NAT10, ZFAND6, ZNF446, EGOT,
LSM14A, FAM133B, CHCHD2, PRICKLE2-AS3, ENSG00000260173, IPCEF1, TGM1, LOC101927143, KIAA2013, ENSG00000259532, EPHA2, ENSG00000237530, ST6GAL1, MCC, MRPS21, AL161937.1, SLAMF7, GUSBP2, AL031665.2, HIPK1-AS1, TBCB, ASCC1, ENSG00000271380, EIF3G, KRABD4,
MIR762HG, ADGRG6, POM121, ENSG00000234062, RNF123, HSPA1L, ROCK1, SLC33A1, AC093152.1, TIGD1, SPATA7, H3C7, AC093627.7, MKLN1-AS, ENSG00000225979, GPR176, SLC16A1, LGALS1, IER2, HK1, PIMREG, ELAVL1, AC109462.1, ATP5F1D, SNORD84,
ZNF181, HSD17B1, CMIP, NLE1, EFCAB11, IZUMO4, KATNBL1, TET3, TARID, ENSG00000231251, USP27X, MTR, UBA52, ENSG00000279384, PPWD1, C6orf58, ATP6V0E1, RPS6KA2, ENSG00000259788, NOP56P2, AL360270.3, RAB5C, ENSG00000225947, PCF11, C5AR1,
RPL9P14, RASGRP3, LINC02168, AC099344.2, TRIL, SPAG4, CCDC117, AC093904.1, ST3GAL2, ENSG00000275673, RNU6-2, AC018761.2, MIR203B, HPS3, ENSG00000254610, ENSG00000262703, WTAPP1, DIRAS1, RAB11FIP4, HACD2, RN7SL605P, ZNF502, ALDH4A1, ENSG00000253390, RPP14,
FLJ20712, F3, INPP5E, SEPTIN11, RNU6-933P, RUNDC1, PGAP2, MINCR, TOR1B, TENT4A, PRKACB, GADD45B, INSIG2, SEC61G-DT, LOC105370654, TRIM27, IGHMBP2, ENSG00000277188, ENSG00000183308, IREB2, ENSG00000255508, DLX6, MED24, LMBR1L, TENM4,
GSX2, EIF2B4, STRADA, PTPN21, AURKA, AC099066.1, H4C3, SLC10A7, MEIOC, ENSG00000259053, ALKBH3, LOC100129589, ZNF83, CAMSAP3, L1TD1, CDC42SE2, AGBL5, CCDC47, AFG2B, HTRA2, IFI30, ENSG00000280890, ZFAND2A, ENSG00000260714, CCDC92B,
RASSF8-AS1, ELK4, MIR4660, OSBPL9P5, FNIP2, RBMS3-AS3, CDK18, PLS3, GIMAP4, ZNF778, CLIP4, ENSG00000227110, AL356441.1, SPATA12, RP9, RSF1, ENSG00000277496, SORCS2, NAV2, LOC124900559, THAP9, NDUFS8, AC051649.1, SLC8A1, LINC03065,
TSSC4, LTO1, SON, ENSG00000149557, DGLUCY, KRTCAP2, AGA, ZNF630, UNC45A, TTC41P, ANKRD42-DT, CADPS2, CDKL4, DHPS, CCDC28B, ENSG00000258851, LRATD1, USP28, NIBAN2, ZDHHC3, FKBP14, ENSG00000250900, ENSG00000224459, GNAO1-DT, KDELR2,
ZNF771, DKK4, BIN2, TSKU-AS1, IRX5, DNAJC10, NAGPA, TOX, ATXN1L, SDF2, ENSG00000236936, TMEM167A, ENSG00000126861, UBA6-DT, ENSG00000274322, AL359636.1, CIMAP3, GLOD5, LOC124903523, SLC17A2, AC008735.2, TENT5C-DT, DTL, PIP4P2, MED28,
AC087280.2, CDON, MIR545, SETD9, CFAP91, CRACDL, KANSL2, RNASEH2C, KCNG3, BUD13, ENSG00000243501, N4BP2L2, ENSG00000225205, ACVR2B, ENSG00000259307, SLC25A34, RNU6-494P, THTPA, EMCN, TAF6, ENSG00000260233, LMTK2, CEND1, LINC00933, NPRL2,
MIR7-3HG, FBXW11, MRPL1, HOXA4, CEPT1, AC093249.2, ETV4, ULK3, SAP30, AL139420.2, AC106732.1, CCDC34, GSPT1, ARIH1, SNORD52, CCDC59, MRPS31, DDAH2, USP47, FMO9P, PCBP4, POLE2, AC087623.3, HSD11B1L, GLYCTK,
UPP1, ELOVL2-AS1, AMANZI, RAD51AP1, AL137024.1, ENSG00000215154, VOPP1, MXD4, HMG20A, HK2, LINC00479, ZNHIT3, ABCA11P, ENSG00000180385, CBLB, PSPH, IDE, RNF24, RTN4RL2, MARCHF3, FUZ, KBTBD11-OT1, DNASE2B, ENSG00000265982, ENSG00000188002,
LINC02889, TOR2A, HSPA5-DT, MTMR9LP, YIPF6, AC092067.1, PITPNA, STAT5A, OVCA2, ACAP1, KLHL42, PXYLP1, ALG2, POT1, ZNF426-DT, ENSG00000267173, BEND3, ADPRS, TMEM165, KCNQ1, NPPA, TMEM87A, S100A9, MGLL, CHRNA1,
LOXL4, AC051619.8, RPS14P6, RN7SL418P, ARF3, RNF135, SLF2, C12orf75, TNFSF15, LIX1L-AS1, CERS3, ARFGAP3, ENSG00000238287, HMGA2-AS1, PARGP1, FHOD3, CHUK, IFT46, IVNS1ABP, MFSD12, MRPL15, GPR161, AC009133.4, ENSG00000267014, TTC1,
MIR4487, MRPL18, LSM6, RPL31P13, FBXO4, CTC1, SCAP, OTUD6B, STXBP2, AXIN2, ENSG00000228265, DCLK2, SACK1D, PCSK1, TSSK6, AC068205.2, AVIL, TTYH3, SC5D, AF213884.3, MMP1, LDLRAD3, EPB41L4A-AS3, RGMB, TUBB6,
PLEKHB1, ITFG1, ENSG00000260905, GRAMD2A, AC005972.1, COA3, CAB39L, LOC100287808, ACTRT3, STAG3, ENSG00000268784, MTIF2, AC027514.1, RASL11B, ENSG00000244573, LY75-CD302, TPRG1LP1, MICALL1, ARL2BP, WARS2-AS1, KLHL12, EPO, PRDX1, VXN, ZBTB25,
FBXL12, TMED3, THRAP3, ENSG00000273269, LINC01531, DPF2, C11orf68, SNORA26, KCNJ4, RSPH1, VARS2, SENP3, SNRNP200, ENSG00000259441, NEMP2-DT, SELPLG, LINC02015, ZBTB34, FAM20B, CCDC3, NARF-AS2, ZNF641, LOC124903931, ZNF202, MAG,
CFAP107, CDV3, RAPGEF5, ENSG00000227634, TOP6BL, TGFB1I1, RPL36A, SCO2, ENSG00000270705, CCNT1, TPM3P9, P2RY14, POLQ, BAIAP2L2, MIR615, CFAP46, ZNF444, ITPR3, PABIR2, SNX3, RPL41, DENND1A, SLC43A2, WDR38, RAG1,
LINC01833, ADAMTS1, LINC00229, C12orf57, HAUS7, PGBD2, DCK, ILF2, HK3, PTPN6, AZI2, LINC01204, MAN2A1, MIR1302-3, ENSG00000267395, VPS13D, TRIB3, FGF22, ENSG00000258311, CDIPT, ENSG00000169093, CLK3, KLHL7, AC131254.2, TXNRD2,
AC093248.1, AC239799.1, P2RX6, GPC6, NCF2, MIR2117HG, THBS1, KBTBD7, S100A4, KPNB1, CAMK1, PLSCR3, MMACHC, TAX1BP1, RAET1K, SLC28A3, STARD4-AS1, ENSG00000283332, ENSG00000271680, ENSG00000261606, RFK, SLC25A20, RPS6KB1, RBM25, HECTD3,
FLVCR1, ALDH18A1, WIPI2, ENSG00000280426, TBC1D32, ZCWPW2, BRD3, CD163, ALDH1A3, ENSG00000215381, AC072062.1, AL355001.2, EPS8, MYG1, ENSG00000234261, HJURP, KMT2E, TTC14-DT, AL365436.2, TNIP3, RAD17, LPCAT2, SGCE, ENSG00000280396, GPR4,
BUD31, ENSG00000279071, CCDC97, EYS, LINC02608, PALMD, NOL9, ARPC4, MYZAP, AGPAT5, CORO7, TMEM131, INTS6-AS1, SERINC2, RHOBTB2, ENSG00000259372, TRIM32, PRH1-PRR4, CREB3L2, MST1, ZFYVE26, GLB1L, PCNX4, IGLV9-49, SLC35F1,
ENSG00000225969, TRIM28, LOC389602, ENSG00000235035, TPM3, TAGLN, FFAR2, FBXO31, ELOVL6, ENSG00000275386, RNVU1-1, DNAJC17, MYADM, NIFKP9, AATF, LOLI1, MYO5B, HIF1A-AS3, AP3B2, GRM3, AC132872.2, ENSG00000235013, H3C13, FURIN, FBXO21,
ENSG00000254853, BRAT1, RPL22L1, MPZL3, WDR87, FOXK2, E2F6, ENSG00000232238, DHRS13, AC005392.1, ZNF8-DT, TYK2, RAPGEF4, MIR4522, RPL7L1P8, SEC61A1, POMT2, ZNF662, HNRNPA3P11, ZNF300, SMIM5, PPM1G, AP1S1, LOC124906209, NPIPB2,
NACAP5, MIR34AHG, PLK1, ENSG00000261429, KIFAP3, ENSG00000224510, FAM151B-DT, UFC1, KLF2-DT, TMEM263-DT, GPAA1, SYMPK, DCPH1, RNA5SP243, CDPF1, AF131215.2, CTDSPL2, PCNX1, ENSG00000244361, EIF2B2, KCNJ2, TAPBPL, AL512408.1, ALDH7A1, ENSG00000225762,
PPP2R1B, BMS1, WDR45B, KIF1B, SCNN1D, ARL1, DYNC1LI1, GALK2, ENSG00000230185, ORC6, IL1R2, ENSG00000260669, AC125494.2, LOC105372990, GYG1P1, ENSG00000266256, CFD, MRGBP, ZBTB38, VIRMA, BCAS3, ENSG00000259943, NOP16, SLC46A3, DRC9,
CHCHD1, PSMC2, EOLA1-DT, LINC01623, COL16A1, SH3KBP1, RIPOR1, NSMCE1-DT, S100A1, ENSG00000281039, SLC35E4, GRB7, ZNF274, A2MP1, ENSG00000242770, ENSG00000278822, PEDS1, ISOC2, CYP11A1, KPNA4, LINC01569, YTHDC2, ENSG00000235924, MAML2, ENSG00000255790,
RNA5SP402, BCL11A, ENSG00000175779, WNT2B, RNA5SP198, CDK10, TRBV5-7, SPOCD1, ATP5MG, CPEB1, ELOA-AS1, MIR7845, EGLN2, MLLT6, ENSG00000228933, CPE, MSH5, ROR2, TSPAN14, ABTB1, WNT5B, H3C11, WIPF2, BBS12, ENSG00000264443,
VAPA, ABCA4, JMJD1C, CEP15, ENSG00000278952, ZNHIT2, ENSG00000279010, HARBI1, AIF1L, MIR346, AC098934.4, HSPE1-MOB4, LOC124900212, IFT43, SLC24A1, PRDX5, ZNF23, ATOSB, MIR4665, SDSL, ASNS, SRP19, AC134349.1, AC016831.1, CCND3,
PKIA, LINC02482, FBF1, DNAAF4, CRCP, ENSG00000280444, EXOSC7, RBM7, AC069503.1, MLLT3, ENSG00000226239, FGFR1OP2, SSU72, SLC39A1, AC011601.1, NPL, SLC6A15, ARHGAP21, GPHN, TSACC, DHX58, IQCB1, SNX29P2, RARG, DOK4,
AL162231.2, PIAS4, C11orf52, BLVRA, MEF2C, TRAJ1, PCGF3, LINC02744, RN7SL444P, AC015936.2, BSDC1, TRAM2, CCDC181, ZSCAN18, RBX1, ODAM, MIR760, VAC14, MAPT, AC008667.4, ENSG00000279430, SF3A2, MAD2L1, TBCA, PPP2CA,
CEP112, H1-10, ATP6V1B1, ELL3, AP5M1, CLEC2D, ENSG00000226570, PORCN, KCNK1, NME1-NME2, RIMS1, RNF34, LYLDT1, LOC124904890, ACBD5, ERF, OGFR, RTN4, FAM76B, DOCK9, ENSG00000233270, AL512444.1, HTR6, MIR3202-2

Factor: RCOR1 (REST corepressor 1)
